Organism: Mus musculus
Source: MSigDB 2026.2.Mm, GO biological process

Members (17):
- Slc11a1 (solute carrier family 11 (proton-coupled divalent metal ion transporters), member 1)
- Nfx1 (nuclear transcription factor, X-box binding 1)
- Sirt1 (sirtuin 1)
- Jak2 (Janus kinase 2)
- Cd40lg (CD40 ligand)
- Taf7 (TATA-box binding protein associated factor 7)
- Il10 (interleukin 10)
- Cdk5r1 (cyclin dependent kinase 5, regulatory subunit 1)
- Rfx5 (regulatory factor X, 5 (influences HLA class II expression))
- Il33 (interleukin 33)
- Ifng (interferon gamma)
- Xbp1 (X-box binding protein 1)
- Ciita (class II transactivator)
- Il4 (interleukin 4)
- Marchf8 (membrane associated ring-CH-type finger 8)
- Spi1 (Spi-1 proto-oncogene)
- Tlr4 (toll-like receptor 4)

Gene set: GOBP_MHC_CLASS_II_BIOSYNTHETIC_PROCESS
MHC class II biosynthetic process
Exact source: GO:0045342
